Factor: REL (REL proto-oncogene, NF-kB subunit)
Species: Homo sapiens
Database: ChIP-Atlas target genes
Method: ChIP-seq peaks within 1 kb of the transcription start site, averaged over public experiments; at most 1,000 genes are listed

Genes ranked by mean peak score (1000):
WDR74, ZBTB4, POLR2A, POLDIP3, MKNK2, NFKBIA, SOCS1, SIRT4, TAF4, CALM1, TOB1, JUND, H4C15, H4C14, SLC7A5, SRSF7, DUSP2, FAM53C, CDC25C, MYLIP, FUS, HEXIM1, JUNB, SRSF2, MFSD11,
C12orf57, H4C12, MAT2A, UBE2S, H3-3B, SERPINB9, BRD2, EIF4A3, H4C3, INTS6, SPTAN1, TFRC, ANO10, ABHD5, EHD1, UBC, AFF1, CSRNP2, ING1, EIF1, HNRNPA2B1, CBX3, BTG2, PRDX1, NFKBIZ,
ZC3H12A, TRAF7, GTF2A1, H1-2, ACTB, FSCN1, RPLP0, JPT1, HERPUD1, H2AX, UBB, BTG1, VAMP1, RNF19B, NXF1, TMSB10, H4C11, PABPC1, SRSF3, GNAS, HMGA1, TNFAIP3, RPS12, DNAJC25-GNG10, DNAJC25,
B2M, DDIT4, H1-4, CALM2, GLS, IER5, DNAJA1, APTX, ZFAND5, NABP1, NFKBID, MTRFR, RPL3, EIF4G2, KLF6, RPL12, LRSAM1, HNRNPH1, RSRP1, CIRBP, ZFP36L2, SLC16A3, FTH1, CSKMT, C11orf98,
ZFP36L1, GADD45B, EEF1A1, AMD1, H3C3, EGR1, SIRT1, TUBB4B, KDM4B, ZNF143, TOB2, RBM38, EIF4A2, PPIA, H2BC5, IRF1, HNRNPAB, DNAJB1, GET4, DUSP5, RPL28, DYNLL2, POR, CD83, SLC38A2,
EIF4A1, H4C16, ZBTB37, SRSF6, ID2, INTS5, NOTCH2NLA, HSP90AB1, KDM4A, RPS2, CITED2, P4HB, NFKB1, EEF2, PIM3, ATF4, MTRNR2L8, CDKN1A, PCBP2, HAPSTR1, TRAF4, IL4I1, TRA2B, PLK3, OAZ1,
H2AC19, H2AC18, PABPC4, RPLP1, HSP90AA1, WDR1, ZNFX1, IRF4, PAXBP1, RELT, CD74, H3C2, ZCWPW1, MEPCE, TGFB1, TTI2, PPP1R12C, CREM, RPL13A, PTMA, STK17A, NOTCH2NLC, CHD4, CPEB2, FAM107B,
TNFSF9, CCNL1, RPL5, CALR, HLA-A, SETD5, SQSTM1, DNAJB4, TRIM28, H4C2, SLC3A2, IFRD1, BIRC3, CFL1, H2AC11, DDX5, NUP62, ATF5, TRIM25, H1-10, H2BC21, H2AC20, CYCS, RPS3, SPPL2A,
RPS27, MTHFD2, H3C15, H3C14, CLCN7, EIF5, RPL6, PTPN11, MTRNR2L2, NAGK, NUP188, DOLK, H2BC11, UBALD2, SLC1A5, UBE2Q1, RALY, TTPAL, MRPS18B, ZFP36, AMDHD2, PFKFB3, CTNNB1, STAT1, NOTCH2,
TUBA1B, RPL10A, IMPDH2, ODC1, NR4A1, ARL15, ARID5A, AP5Z1, HEXA, FOS, TSPOAP1, ATF3, WASHC2A, LDHA, TPI1, POMZP3, SLC20A1, CYLD, RPS8, STX11, CNNM4, LYN, BMAL1, EZR, TUBA4B,
TUBA4A, H4C8, LAMP1, PIK3R3, FTL, TRAF3, PLEKHO2, C5orf24, UTP4, DERPC, CHTF8, RPS15, AP3M2, GADD45A, CD81, SLC39A10, TPT1, H2AC21, CLDND1, CCR7, WASHC2C, LRRC37A3, PSMD8, TUBA1C, RNPS1,
DUSP1, RPS19, PKM, ASH1L, KLF2, IRF8, FAM117A, GTF2B, RCC1, H3C1, ARID4A, C2orf42, INSIG1, RABEP1, MKRN2, RPS20, BSG, LATS1, RGS16, DRAP1, C11orf68, H3C8, H3C13, FAM234A, NFKB2,
IGF2R, PMAIP1, H3C10, IVNS1ABP, MMAA, TACC1, DGKH, RPS6, PLAG1, CHCHD7, H4C4, MYNN, SARAF, NPM1, ISCU, SESN2, SEMA7A, ADPRS, POLG, ZC3H6, COTL1, RPL13, H2BC12, H2AC12, H2BC13,
H2AC13, ESYT2, ATP1A1, SLTM, HIBADH, CRYBB2, SPATC1L, SPHK2, RPL18, JUN, ERN1, PARP2, H4C9, SIAH2, H1-3, RPS26, H3C12, PNRC1, NUFIP2, CSGALNACT2, ZKSCAN2, KANSL2, ZPR1, MICU2, HSPA8,
KMT5B, SREBF2, NFE2L2, CXCR4, MPND, UBE2D1, TAF12, H3C11, PIEZO1, MCL1, USP42, GARS1, USPL1, HMGB1, NASP, CSRNP1, UBP1, ATP6V0C, PPP1R15A, PTBP1, RELB, FNBP1, FAM174C, KIF5B, RCE1,
KLF10, DVL2, MACROH2A1, ZNF770, ZNF425, ZNF398, NOTCH2NLB, LBH, SBNO2, KMT2E, CCT7, LFNG, RAB22A, ITPR1, FASN, CCNYL1, ZNF800, ACSL1, CC2D1B, SERTAD1, TIPARP, XPO5, POLH, PITRM1, RFX3,
ARPC1B, ZDHHC4, SRSF5, GNAI2, SLC25A33, ZNF706, RPUSD4, FLOT1, SIRAL1, HIVEP1, H3-3A, TPM3, ARIH1, RBM34, UBAP2, NOTCH1, NDST2, ANKRD13A, RPL15, NKIRAS1, MITD1, H6PD, B4GALT7, SPPL3, SGK1,
SECISBP2, C19orf48P, NEU1, PGAP2, HDAC4, DDIT3, RPS10-NUDT3, RPS10, PGP, USP12, TAP1, PSMB9, MSANTD2, TRIP4, DESI2, RPL35, ARPC5L, URGCP, UBE2D4, RPL8, PPIF, SFPQ, TJAP1, TGOLN2, ERO1B,
DOLPP1, USO1, PKNOX1, STIP1, CLN5, H2BC8, H2AC8, EXT1, LUC7L, RBX1, P4HA1, TAF1D, PFN1, BKGD, STK38L, PRRC2B, NDUFAF3, DALRD3, SLC71A1, PCIF1, HNRNPA1, HEXB, CBX5, RUNX3, RRAGC,
TMEM42, UBA52, TXNDC11, PTPN2, KLHL12, CD69, IBA57, BTBD1, ACYP2, MAP3K8, DPY19L4, KEAP1, TRPM7, SLC25A4, OPTN, CCDC3, FBXW4, CDC42, NUCLEOLIN, NRL, H2BC17, H2AC17, H1-5, SLBP, CDC34,
SOCS3, POLR2J3, TRMO, SIK1B, SIK1, PRRC2A, CNPPD1, SERINC5, H4C5, KAT5, FER, BCL2L13, RNF34, PSME4, RPL37A, RIOK1, CAGE1, RIC1, PHLDA1, PAG1, TNFRSF1B, STXBP3, CNOT1, ADPGK, PRDM2,
DDX59, EIF3B, RPL36AL, MGAT2, INTS15, VMA12, POLDIP2, UGCG, TRAF1, SEC62, ATP1B3, SOD2, HEXIM2, BAIAP2L2, SPINDOC, RAB11A, TAF15, SFT2D3, PGAM5, TTLL12, RNF220, PPP4R3A, RPL11, RBM15B, EXOSC6,
DNAJC9, RBM12, NOCT, CPNE1, CCNI, PELI1, NRARP, AGO3, AGK, WDR47, DUT, UBE2Z, SP2, POLR2D, MTCH1, XRCC6, DESI1, COP1, TAF4B, CHMP1B, KDM4C, EIF2S2, TTC17, GPHRB, CRLS1,
KCTD12, SKI, ATMIN, ACTN4, PDIA4, SIK3, JOSD1, TBC1D22A, NANS, WTAP, RC3H2, RGPD2, RGPD1, GPX1, SLC5A3, MRPS6, MAPK8IP3, HIF1AN, HSPE1-MOB4, HSPE1, HSPD1, ATP6V0A2, RSL1D1, DR1, ZWILCH,
RPL4, RPL27A, TGIF2-RAB5IF, TGIF2, TAF10, CYP20A1, ETS1, PATL1, H3C4, PPP1R12A, IER5L, DUSP4, TSPAN10, NPLOC4, GTF2H2C_2, MALT1, C21orf91, ANKRD33B, DMWD, PDCD2, ZNF721, TM9SF3, PIGG, EIF3A, ATP6V0D1,
TM2D3, WASF2, ICE2, MRPL53, OPN3, CHML, BLOC1S2, TSC22D2, SLC35B2, LRCH4, FBXO24, RUFY1, GSTO2, G3BP1, SCRIB, UBE2B, FAM120AOS, FAM120A, CDKL3, GDI2, CIZ1, RPSA, GALNT10, GOLGB1, ARFGEF2,
VPS52, RPS18, KLHL27, XBP1, USP24, PAK2, METTL21A, FCHSD2, AKIRIN1, SMIM19, SLC20A2, RPL31, GTF2H2C, RPL37, TUBB2A, SMG5, SRA1, PIGX, CEP19, SCFD1, MCOLN1, CYTH2, REL, TSPAN4, TPCN1,
POLR2L, PABPN1, DRC10, SNF8, YWHAH, WASHC4, NGLY1, ELAC1, TAF8, HNRNPA0, DENND4A, RPS3A, CORO1C, PSMA4, NPRL3, RAP2B, LAMTOR1, NOP53, CZIB, NHERF1, ANXA4, ARPC2, H2BC18, SWI5, GOLGA2,
CDC42SE2, H4C13, DRG1, FNTA, BABAM1, WSB1, RPS14, H2BC4, H2AC6, RHBDD1, HLA-E, RHOG, NAMPT, MYL5, MOSMO, ATP5ME, LRPAP1, RACK1, CRK, IL2RB, HSP90B1, GTF2IRD2B, TMED9, NOB1, IDI1,
ABTB1, NFAT5, INO80C, NUDT4, C19orf12, ATP2B1, TLK2, RPS27A, CLHC1, EML4, CCDC85B, SNX29, R3HDM4, MYL12A, SENP5, RABL6, NCBP3, GNB1, C18orf32, BCL7C, GTF2H2, PSME3, ELMOD1, PITHD1, EDC4,
H2BC14, H2AC14, RPL7A, MED22, RPL18A, ZNF18, SERTAD2, WDR81, NFYB, CD44, RETREG2, GPHRA, ATG16L2, RPL41, SESN1, ICAM1, FBXW2, TEX30, TCTA, SKP1, RHOA, XRN2, POLR2C, TMEM179B, RGS1,
EPC1, KNTC1, AFG3L2, GATM, H4C6, NRF1, UBA2, SLC30A1, PDZD8, INTS12, GSTCD, SDCBP, PARK7, CHMP4A, SIPA1L1, VASP, DNM2, MTF2, ATP6V1H, YWHAG, OGDH, TNPO1, RPAP2, GLMN, UBE2V2,
SMIM12, RING1, TBK1, TAF7, SDE2, CD164, GPATCH2L, TSG101, KMT2B, PCK2, RPS5, SMG1, COMMD1, UBE2D3, PNPLA2, TM2D1, SLC35A5, GCN1, ATG3, PPA1, RPS16, OSBPL8, AMZ2, ILF3, CKS2,
UFL1, PTPN1, LRCH3, GABPB1, UBR4, SBNO1, PCF11, MCUR1, HMGCS1, RPL36, POLR1F, LIMD2, GOLPH3, GNPAT, FSAF1, TMEM181, STXBP2, HOMER1, STARD7, MAD2L1BP, SYNRG, ZNF598, GPBP1, TNIP2, SMCHD1,
SIRT2, NFKBIB, MAP1S, DCAF8, TMEM259, TBC1D7-LOC100130357, TBC1D7, CDC37L1, ADIPOR2, NSD3, H3C7, H2BC9, TRAP1, H4C1, COPG1, HNRNPU, TNF, SLC35F5, RPL38, EIF4G1, YWHAQ, YBX1, SUMF2, KRABD2, PHC2,
NGRN, FBXO31, IRF7, SLC35H1, HPS5, GTF2H1, SLC12A2, PPP1R2, SEPTIN11, COQ9, CIAPIN1, MANF, HSF1, BOP1, UBAP2L, MYC, GMFB, LTAP1, MYL6, CLK1, THOC1, SNRNP70, STX6, RPL19, CHD2,
NISCH, EIF3L, ANKRD54, SET, NARF, CLTA, FUBP3, ZBTB25, ZBTB1, RPS28, POMP, NDUFA7, CMSS1, POLR3D, NDRG1, MIOS, SAFB2, SAFB, CASP3, TRNT1, KCTD18, SRGN, PXT1, KCTD20, IL10RA,
ZAR1L, RMC1, BRCA2, ALAS1, USP34, SOD1, NIPA1, WAC, PTPRA, IL4R, COX20, SRSF1, MOGS, TATDN1, NDUFB9, COPS6, DGAT1, ATG7, ATF1, TKFC, MIDN, GPAT4, DDB1, SLC35F2, MAP1LC3B,
WWP2, TENT5C, RGL2, USP28, GAPDH, FBXW5, C8G, YJU2, TBCCD1, PMPCA, KLF7, ENTR1, CCDC137, RUVBL1, NCOA3, KDM3A, EEFSEC, ANKRD17, SNX25, RHOB, NUDT15, SPAG9, RBM14-RBM4, RBM14, PNP,
MIDEAS, JAGN1, DCAF10, KRCC1, GOLGA3, BRI3, ARL6IP1, TRA2A, RMP64, BIRC6, YAF2, SNX1, TADA2A, SLC52A2, PRKRA, PJVK, KANSL3, FBXL6, ACACA, HSPA1B, UPF1, UQCC5, CCT4, ZSWIM7, TTC19
